Zfp84 (zinc finger protein 84)
Mus musculus, DoRothEA, low-confidence levels D and E

Confidence scale: A (highest, curated) to E (lowest, predicted from motifs or co-expression)

Confidence E, positive mode of regulation (220):
Trim69, Zfp280d, Klkb1, Naaladl1, Extl2, Nek1, Zdhhc15, Nt5m, Meox2, Dtx3, Poglut2, Smim30, Zfp37, BC049715, Kyat1, Prtg, Nrk, Samd9l, Cmtm5, Dut, 2510002D24Rik, Zfp629, Tbc1d19, Chic1, Efemp2,
Ocel1, Nudt3, Dema1, Zfp2, Abhd3, Dnaaf11, Cibar1, Rnaseh2c, Vcf1, Selenoi, Plpp7, Spag8, Zglp1, Pcbp4, Eftud2, Phc1, Creld1, Mettl4, Crmp1, Tmem218, Irf4, Gbgt1, Eif4h, Iftap, Dzip3,
Metap1d, Rcbtb2, Slc13a4, Smim10l1, Cpsf4, Higd1b, Stx16, Zfhx2, Zbtb46, Iffo1, Zfp74, Zfp667, Nudt9, 1700030K09Rik, Oma1, Micu3, Mindy4, Cep89, Syt11, Rftn2, Mcmdc2, Tlcd5, Acyp1, Mcc, Zscan26,
Zfp879, Rab28, Bst2, Cep162, Tcta, Aplp1, Atg4c, Ubqlnl, Tmod2, Sema4f, Gkap1, Fam78b, Msh4, B4galnt1, Fgfr1op2, Mex3b, Agpat1, Dusp19, Snrpn, Bivm, Ppp3cb, Ap1s2, Nfia, Arl10, Hemk2,
Gpm6b, Stx2, Morn4, Hc, Zfp512, Zfp248, Zfp78, Arhgef25, Npdc1, Slc27a1, Hikeshi, Phf19, Dpy19l2, Rad51c, Ppp2r5b, Nsl1, Supt6, Eid2b, Ccdc90b, Fbxl2, St3gal3, Zfp82, Trnp1, Mmp16, Ldah,
Fkbp7, Ogg1, Dlg4, Igip, Ankrd46, Ric8b, Gngt2, Smim8, Kctd7, Gjc2, Ankrd53, Glipr1l2, Tnfsf12, Serp2, Slc38a6, Vip, Zfp14, Pms1, Anapc16, Tmem230, BC034090, Atpsckmt, Tcfl5, Pinlyp, Thap2,
Rhoj, Entpd1, Slc23a3, Zscan18, Terf1, Ssbp2, Syne1, Armcx2, Nova1, Garem2, Aspa, Itgb1bp1, Cep41, Gabpb2, Rgl2, Dnal1, Wipi1, Nptxr, Arhgef33, Katnal1, Cep19, 6430571L13Rik, Npr2, Fign, Nphp1,
Gsdme, Llgl1, Eef1akmt1, Skap2, Slc35a1, Fen1, Peg3, Arl6, Atp6v1g2, Cnpy4, Primpol, Armc2, Pabpc5, Phf14, Tbck, Pla2g4c, Stk32a, Runx1t1, Dnase1, Naalad2, Cby1, Tsnaxip1, Klf8, Ttll7, Cps1,
Klrg1, Adam33, Czib, Ggcx, Grm6, Hp1bp3, Abi2, Hoxb2, Cox20, Vps45, Lix1l, Smo, Ncdn, Ift46, Elp1, Snph, Pip4k2b, Jhy, Ercc5, St3gal2
